Organism: Homo sapiens
Source: Harmonizome dataset CTD Gene-Disease Associations (part 1 of 2)
Set type: disease
Association: gene-disease associations by manual literature curation
Measurement: association by literature curation

Genes (7439):
LPAR1 PDGFRA OXT GRHL3 BAX INHBA CAT BCL2 CASP3 MAPK1 TGFB1 EGR1 BDNF CCND1 GSTM1 MAPK3 IL2 PTGS2 ARG2 IGF1 CEBPB FOS SOD2 MYC TNFSF10
IL10 FAS CYP1A1 IL1B FN1 PPARG SOD1 CREB1 STAR DUSP1 NR4A1 IGFBP3 NR1I2 IL6 PRKCA MAPK8 CYP1A2 HSPA8 GSTA2 CYP1B1 C3 ABCC3 NR3C1 ALB GLUL
FABP4 TNF CCL2 BCL2L1 ESR1 AR MMP2 MDM2 FBLN1 CYP2E1 GSR HSP90B1 TP53 CDKN1A GSTO1 IGFBP1 HGF JUNB CASP8 ACTB ATF3 SOCS1 SCARB1 NQO1 HSD11B1
DDIT4 AGT S100A8 GSTP1 ALCAM HSP90AA1 GPX2 RELA EPHX2 NOS3 EGFR KRT18 IL4 IFNG ODC1 GFAP CREM ABCB1 ABCG2 HSPA1A HSPB1 KRT8 FGA MSMO1 HPGD
LITAF VEGFA JUN CXCL10 CXCL2 IL1A INSIG1 CTSC PDIA4 HSPA1B CYP17A1 MMP14 GSTT1 HMOX1 NFKB1 CTH SGK1 PSMB8 GADD45A TTR GNA12 CCN2 PLTP NOS2 DDIT3
COL1A1 GAP43 CTTN TFRC LDHA GPX1 CCL5 CASP9 AHR CP ADIPOR2 TGFB3 ID3 EGLN3 SERPINE1 DUSP6 CDH1 CXCL1 ZEB1 GSTA1 IER3 ATF2 SPP1 GATA6 MMP9
ANXA1 CITED2 DNAJB9 DHRS3 DHCR7 LDLR CFD CYP3A5 SLC40A1 ACADM DIO2 C9 EDNRB GPX3 CALCA SLC1A3 CDKN1C GPAM RHOB TSC22D1 IFITM1 NR1I3 GCH1 HGD ALAS1
PTGIS CRYAB SNCA AQP3 PCK1 P4HA1 ENO1 ALAD RXRG BMP4 SOX9 TRIB3 PON1 CTSB LCN2 BAD ACAA2 THRB BTG2 MAPT GSTM3 ATF4 GADD45G ABCC2 ID2
SHH S100A9 G6PC1 ICAM1 GPT CLU CLDN1 ACHE PKLR SLC30A1 ECH1 CALR NFE2L2 CYP3A4 BAG3 APP PCNA TNFAIP3 SLC7A5 NHERF1 ADIPOQ CXCL12 PLD1 FST RET
PRKCB LPAR3 RARA RHOA CYP19A1 GSK3B CEBPG CYBA ADM SAA4 CDKN3 TH LEP LPL ACLY TGFA PSMC6 MAT2A DBP CCNG1 FADS2 MT1A LHB DSP ID1
MT2A HSPD1 KDR LPIN1 CCNE1 RRM2 ANGPTL4 IGF2 NFKBIA POU5F1 CKM OCLN CNDP2 AFP MTHFD2 RPSA IFRD1 DLAT PRL CDKN1B PRDX6 NAMPT SLC10A1 PER1 FDPS
GLDC ME1 GCLM MAP2K1 GATA4 CDH2 GOT1 SOCS3 PGK1 HSPA5 PSMD12 DNAJB1 FMO1 NFKB2 TKT HDC SLC2A3 LOXL2 HSPB8 SDC4 TAGLN VCAM1 CYP11A1 HMGCS2 PDIA3
FKBP5 IL18 TOP2A SULT1A1 PLAUR ASS1 APOE ARC GJA1 SLC2A2 ADAMTS1 PDK4 TNFRSF21 TJP3 SPARC ABCC1 CD14 PGR CDK1 TNS1 AKR1D1 ABCG1 GPNMB PLPP3 FOSL2
SREBF1 PMVK GCLC CPS1 CTSD GSTT2 IRS2 GATA3 PPARGC1A SQSTM1 HSPA9 STAT3 PER2 HSPH1 HOXA10 C2 CAMK2A MARCKS CSF1 TNFSF11 CTNNB1 PSMB9 CYP26B1 CAMK2B GNAI2
MAP2K6 INSIG2 TANK PPP1R3B DNAJA4 JAK1 FASN ATP5F1B CDC20 BMAL1 SLC6A6 TEK TIMP1 SLC38A4 THBS1 KRT19 CDKN2B RAC1 CEBPA PTPRG BMP6 S1PR1 CYP7B1 SLC11A2 CYP26A1
CXCL5 MUC1 GADD45B FABP1 SULF1 PLCE1 PTPRO PNPLA3 CYP27A1 SLC7A11 DDAH1 FGF9 COL6A3 IGFBP2 PLK2 MAPK9 AKT1 INMT FBXO30 EHHADH ENO3 PHLDA2 CCL3 PPARA CCN1
CCNA2 FGB CKB DGAT1 SRXN1 DLC1 BHLHE40 SLC1A2 CCNB2 GSTM2 ECI1 SELENOP PLIN2 SOAT1 ALDOA DRD2 WNT5A AGRN ZEB2 STAT4 CCNB1 MKI67 SLC2A1 SYP NRP1
UBE2C GCNT2 ACADS SBK1 CCNA1 RND3 SLC27A2 THRA AURKA GSS CSTB HSD17B6 CHPT1 IFITM3 AREG NOTCH1 ZFP36 CD36 ITGA6 H2AX UGT1A1 GDF15 PIK3R3 MBL2 G6PD
GLRA3 F3 CTSK MYCN ACAT2 ADA XBP1 F2R PRLR CXCL8 HSD3B1 RGS4 E2F1 TOB2 DLG5 STAT1 FOSB NCOR1 IFIT1 PDLIM1 CHORDC1 NPPA VIM HMGCS1 LEPR
EPCAM DGAT2 EFNA1 COL4A4 CAST FOXQ1 MCL1 CAV1 SMAD7 PFKFB3 PDK2 PSME1 HERPUD1 KLF6 IGFBP5 TJP1 MB USP18 PNRC1 SIK1 CSRP3 LAMA3 SPHK1 MIF MEIS2
ALDH1A1 CREBBP H3-3B ADCYAP1 ZBTB16 NSDHL CAPN2 FOSL1 POLD1 LRP4 PELO POLR1B ELOVL1 COL1A2 GRB10 DKK1 TGFBR2 CD81 SYNGR1 THBD SOCS2 IL1R2 TAC1 BNIP3 RGS2
LMCD1 SPAG5 LUM IER2 PRKCE AMY2B NCOA2 ENTPD1 PHGDH F11 RBP1 KLF13 KLF10 DNMT3A ACOT4 POR ABCC4 SDF2L1 KYNU CDC42 PDK1 SCNN1A PTP4A1 HSD11B2 SLC25A30
BDH2 MMP11 NOS1 PSMA4 HSD17B4 RNF125 CLSTN2 PTCH1 BID CXCL9 FABP3 GALM TRAF3 C6 PTGS1 JAK2 ANXA5 CHUK MYH7 PIM1 RXRA ADAM17 SLC39A8 TNFAIP6 SORBS2
YARS1 COX6B1 MEX3B ARAF NGEF ABCA1 NPPB CYP2B6 GSTZ1 SLC39A14 INHBB NFIX CGN S1PR5 SERPINB2 FGG PHB1 VLDLR PRDX1 SLC22A5 TXN ASNS TNC UNG CCNG2
FZD5 ADAMTS5 ESM1 HSF1 CDC25B ATP1A1 THRSP TNFRSF1A NCAM1 GMNN CXCL14 IFNGR1 SRC OSR1 CTSA DNAJC15 NRG4 MYRIP CELA2A TXNIP GSTA3 PLEKHF1 MEST TNFRSF11A HMOX2
OSGIN1 GSTK1 S100A4 ACOX1 NTRK2 HNF4A FSHB PSMB5 ACACB ARHGDIA RNASE4 KRT15 LIMA1 ELOVL3 GAD1 PPP1R15A COL3A1 AP3D1 MMP10 APOA4 C8B BLNK RCAN2 TNFRSF1B HSPA4
NR1D2 CEACAM1 MMP1 CFTR ANPEP MAPK6 SLC13A2 PIK3C2G SVIL PDZD2 SLC5A6 GGCX TACSTD2 ALPL NR1H3 ITPR1 EGR3 VNN1 CAPSL MCM2 HDAC4 ITIH4 AQP4 MAFB GSTM4
NDUFB3 GRIN2A RORA UNC5B RHOU DICER1 GDF10 HSP90AB1 CCND2 MGST3 NT5E FGF2 COL6A2 GNA13 CBL LRG1 IDI1 GRIN2B NMT1 GNA11 DDX39B TFCP2L1 NFKBIZ NRIP1 E2F8
IRAK4 HRAS SP1 KPNA2 ACOT1 ISG15 PCSK6 LY96 GK CSNK1D SPSB1 GATM BMP7 ACP5 F5 FKBP4 GBP2 PXMP4 SLC35B1 ISOC1 IL6R ARHGDIB GM2A F10 SOD3
BMP2 TPM1 PMAIP1 CTSS VWF INHA NEFM DBN1 CHAC1 LIPA LIPG CD44 SMTNL2 CYP4F8 BCL2L13 MFAP2 APOBEC1 FZR1 EDN1 TUBB PSEN1 MYL9 TIMP2 EGR2 ADORA1
PRDX2 SLC3A2 MMP3 FBXO32 ANXA4 UGCG GAL LIPC STX1A ART3 AMACR SPON1 MRC1 CELF2 PDPK1 CFB BCL6 RARB DIO1 GRIA1 NTS RAN HELZ IL20RA RAB11FIP2
CEL SELP PBLD PSMD14 CTRB1 HK2 TCEA3 STC2 ALDH2 PIK3R1 PDLIM7 CCL20 PDGFRB HBEGF UGDH C1S PDIA6 CD9 CD86 CASP1 CEBPD CD55 IGFBP4 SLC22A7 GJB2
ERBB3 CBS RAB27A ROCK2 IHH PEX11A PTPN6 WNT5B MAFK SLC27A1 TENM3 ARRDC4 OXTR RBM5 AKR1C3 USP3 SLC20A1 GAS6 DUSP5 FGF1 CPA5 ARG1 CFI AIF1 JUP
CALD1 PRMT1 GRIN1 OGG1 BHMT GSTA4 TGFBI PTK2B RBM24 KRT4 CDC25C DLG4 CRIM1 MBD2 ACO1 IL17A KIT PLSCR1 SLC7A2 GAD2 SOX17 TIMP3 PKM RAD51 TNFRSF11B
EGF YWHAG PLK4 ELF3 USP2 FLRT2 EIF4EBP2 BMP5 MEF2D DMGDH HAO1 LYVE1 MUC5B SERPINH1 HADH ANXA2 CAMK2D PRSS8 FOXP1 PSMA1 NPR3 MYO1B TOB1 PSMC4 GUSB
GRB2 ACSL5 CCL4 COL14A1 CPM EHD1 WNT11 DAD1 LY6D COMT CD38 SLC22A3 PRKAA1 CX3CL1 LTF TRADD EEF1G SLC16A3 DCN MAP3K5 TXNRD1 ACACA APOB EPHX1 VGLL3
CLIC4 COL5A2 TPPP GRIA2 AKAP9 MCM5 TGM2 CAMK2G ACSM3 SFXN2 CARD10 DEFB1 MAP2K2 DNAJA1 FABP5 RB1 SULF2 PSMA2 NRAS FOXA2 ACSL1 TPI1 CRH PSMD8 OMD
AMD1 CXXC5 COLEC12 PSMB4 PVR RSAD2 CIDEA MAPK14 TSC2 SAA1 NDC80 DNMT1 RASGEF1B NPNT CRP ANXA3 EBP NGF TGM1 LCK TUBB2A CYCS ADCY6 DNAJC12 CALCRL
CTNND1 STXBP1 KLF9 MGST1 CFH SCD5 HSD17B7 CDKN2A NEFL SIRT2 TARS1 COX7B FRY DAP3 MFGE8 RND1 KRT17 S100A6 SLC25A20 NOL3 APOA2 CD47 SUCNR1 MECR ACAD8
UBASH3B IL15RA TSPAN1 SLC2A4 CD80 PDE4B ACTC1 MGST2 NEDD4L NR2F2 NUCLEOLIN SLC1A4 GAPDH VSNL1 HMGB2 MYL1 MOGAT1 KITLG PIGR ACP3 CCR2 ELOVL6 APOA1 HIF1A MAOA
NR5A2 COL6A1 F2RL1 AK4 THY1 MYBL2 SLPI ORM1 TSC22D3 NDRG1 MOG H3-3A NIBAN2 ELF5 RBM47 TMEM106C ITGA1 KCTD12 SMAD6 AGPAT3 PPRC1 TPMT IFITM2 LAMA2 SELE
LYN PLOD2 GPD2 ECHS1 RTN4 ACOT2 LIFR CNR1 NCF1 CSF1R PF4 MAP3K8 RRAD NFIB PTGR1 B2M LSS PLA2G12A NAV2 CMPK2 TIMM10B WWTR1 SLC16A7 XDH SPC24
MMP13 IKBKB ADIRF DAB2 GPD1 FABP7 BIK KRT6A DNAJC21 XPNPEP2 HEG1 CLIC6 IL17RD PSMB7 COX6A2 PSMD4 GLB1 NOP56 CLCA1 PTGFR DDT PKP2 TRIM16 ENPP3 MSX2
SAA2 PYGL CYP3A7 LEF1 ATP2B1 CISH BLVRB HSPE1 LAMC2 A2M VCAN KRAS HACL1 TRIB2 UBE2B KLKB1 BAAT SDCBP CDH5 MGMT MTMR7 FAM149A CHKB INSR PLS1
ABCA3 AP1B1 SERTAD4 PPM1K SLC1A5 DUSP4 RGCC HCK UBE2L6 RECK SULT1C2 MEF2C NRG1 FGFR1 OBSCN MED18 RNF150 AQP1 SLC16A1 PLA2G7 SLC31A1 NES MCM7 IRF7 ACTA1
HDAC7 ANGPTL3 UBE2S SPRR1B GDF9 TF CAMKK2 LAMP3 FBLN2 MFAP4 DDR1 FNBP1 NR4A2 PGD STAT5A NREP SPTBN1 LBP IGF1R UCP2 SERPINB9 SDS SERPINA6 IFI44 IFIH1
ASL NR2F6 KIF23 AOX1 GLI2 BIRC5 CLEC4D SULT2A1 HSF2 USO1 NEB PLIN5 MTF2 SP110 TNNC2 SLC38A2 COL18A1 SFN EIF5 SQLE DSC2 SLC7A7 TSC1 STEAP4 PTPRK
CLDN7 ST3GAL5 TP63 SCD GLRX ERRFI1 SLC12A2 IRF1 OTUB1 CYP7A1 CCL7 LOX PRKAR2B MKNK2 SYNE1 CH25H GPT2 SRSF5 TBL1XR1 RRM1 NEDD9 UBC TCF4 CFL1 TSPAN13
CD3E STMN2 PDGFA PTGDS CPT2 CXCL3 NPY1R OTC ELL2 STIP1 KIF2C WEE1 TMED3 MAMDC2 AKTIP PEX13 BCO2 UVSSA OPTN HNMT S100A10 ALDH1L1 DMBT1 PGM1 SGMS1
HIGD1A SLC39A10 IVD DAP CDK5 SUCLG1 F2 CHID1 PARP1 CLASP1 RPP21 GLRA2 SULT1E1 CD83 BNIP3L CENPF PLCB1 GRB14 PSMB10 RRAS2 RPS27L SRGN FKBP10 NTF3 KLF5
AGPAT4 INPP5D APLP1 SELENBP1 ASGR2 HIPK1 PTGER4 WLS FYN CREB3L3 RPS9 ATP2A2 BOK SLC23A2 WFDC2 SHMT1 PSMA5 COL12A1 HYOU1 RAC2 PRODH RETSAT TUBA1A TAT HSD17B2
AKT2 ADRA2A CYP8B1 CD68 ATF6 GSTM5 DCXR TLE5 SLCO2A1 CMTM6 RPRM CD8A TMEM45A PXN RCN3 TRAF6 PFKFB2 CEP55 MCC FABP6 PEX19 METRNL VTN DEPTOR HEBP1
DVL1 PIP5K1B HPSE ADRB2 PENK IL11 SKP2 SERPINC1 HMGCR PFDN2 TRNP1 ITGB1 SIRT1 PSMD1 PRKACA PLS3 AXIN2 NOCT GFRA1 GAS1 EZR IL33R APAF1 MET RFC1
LIMK2 PTK2 RHPN2 BTD SEPTIN4 COL13A1 PSMB2 CDCA5 EDN3 SAA3P VCP MX2 CROT SELENOW SOX2 EIF2AK2 TUBB2B APEX1 IL12B CALM1 MYLK INHBE NFIL3 CHKA CDH11
PAFAH1B1 HSD17B10 SLC37A4 RPS6KA1 PSMC2 CSRP2 ANGPT2 GREB1 TIA1 DAPK1 GRN FGFR3 JAG1 PPAN PALMD GPRC5C JCHAIN MATK GPR155 ROBO1 SLC4A8 TESK2 CDC23 FBXW2 RIPOR1
DDO BUB1 ERN1 NCF2 FKBP11 RGS5 FTH1 BACH1 UCHL1 PSAT1 MYD88 PDYN NPM1 CDKN2C BCL2L11 FOXN3 MTCH2 OGFRL1 CAPZB GEMIN4 LZTFL1 PEMT MPDZ SATB1 PANK1
PHF20L1 MAP1B CD59 ACKR3 TRAF2 CXCL11 DNAJB4 CYP51A1 CFLAR ENO2 IRS1 SFRP1 NR2F1 SLC16A6 ESR2 WNT2 AGAP3 MAPK4 MALT1 GNA14 PAFAH1B3 AGPAT2 ST8SIA4 SSH2 STK38
KCNE2 KCNE4 PIBF1 PLXNB2 GGT6 DEDD2 SEMA3B TMPRSS4 CCND3 PSMB3 HSD17B3 DCLK1 GUCY1B1 AHCY SRM TFF3 MGLL DDC GCNT3 ADCY9 FXR1 ROCK1 PPID EPHA2 PTPN21
SFRP2 APBB2 NUF2 MAP3K4 COL15A1 ELK3 FCGRT HADHB PGAM2 TNFRSF19 ELOVL5 HAT1 SERPINA1 PLAT PTEN TSPO HPX KRT5 DFFA BAG1 MX1 FABP2 SLC6A9 APCS HNF1A
SERPING1 GHR GCK ALKBH7 CCDC25 DHX33 ATXN2 CFHR1 CAPN5 ITGA8 ABTB2 AQP8 CSF2RA COL5A3 EFEMP2 GNAT1 IFI44L FILIP1L PTPRJ AGL TLR4 CDV3 ENC1 BAK1 SERPINA3
ABCD3 ADH4 PPARGC1B EIF4EBP1 CYP24A1 CKS1B MAPKAPK2 PSAP ACADL SERPINF1 SFTPB POSTN TALDO1 C1QA AVPR1A CSRNP1 BAIAP2L1 SMAD2 RPA3 NUP88 NEFH ENPP2 TIMM17A TOLLIP RHOBTB3
SF3B1 DPP3 GPX7 FAM13A HES1 KLF4 GSN FASLG PAPSS2 IL23A MAP2K4 CA3 ADH1A TFPI2 SLC25A4 HTRA1 NFIA PHF20 CHIT1 MYOZ2 SENP2 RPL23A BRMS1L ACVR1B MLXIP
TANC2 CCDC88C NUPR1 ERCC1 IL2RA PITPNC1 CKAP4 PRPS1 MYO1E PPP1R2 NDUFA3 SLC20A2 PPP1R1A ADAMTS9 NCALD HIBCH GNAI3 SNRK TFF2 NFAT5 ID4 FMO3 CXCR4 CES1 AKR1B1
MGP NAT1 BCL3 ALAS2 GRIA3 MXD1 RFC3 HOMER1 TFPI SERPINA7 CRABP1 KISS1 ARL4D STEAP1 CD93 MCF2L ERBB2 PRKCQ FAM107A XIAP NOX4 UNKL ANAPC4 HAND2 F13B
CHCHD2 NSD3 RESP18 KANK2 OGFOD1 SENP7 RBPMS2 MYCT1 ASPN PEX5 AMPD3 CRAT PSTK SLC4A7 ANTXR1 MYCBP2 NUP153 PNN CPD ABHD5 GNAO1 ANKRD10 OGN MACF1 KRT23
GNL3 LHFPL6 MAPRE1 MYBL1 DECR2 S100A11 MCM6 GUCY1A1 EIF2AK3 SLC22A1 CASP7 SC5D ABCG8 KLHL24 PTGER3 TUBB6 COX4I1 CCL11 CPT1A UGT1A6 SCN1B HNRNPAB PDPN NECTIN3 KNTC1
SLC6A12 UBQLN1 TMEM158 TARDBP PFN1 ASCL1 TPR S100A1 XAF1 MAG CD247 IGSF3 GLOD4 GPAT4 DLL4 DLX4 ARHGEF5 CCNT1 SART3 UBD TRIB1 MDH1 SHC1 CBR1 PHLDA1
TNFRSF12A PTTG1 CDK4 CYB5A CDCA3 PPP1R3C UPP1 IFIT3 TTK F13A1 ETNK1 UBE2H CHGA CABLES1 H1-10 MERTK MAP1LC3A MBD1 SLC12A3 RRBP1 HJURP ITGB2 HSPA4L CDO1 CIRBP
ACSL4 MYH6 TK1 FLT1 CCNE2 CASP4 ATP10A ISLR RGS13 STARD10 GTF2A2 HAP1 CNOT7 B4GALNT1 MANSC1 DDX27 QARS PCMTD2 SSR3 TSLP ACBD3 EXOSC2 SLC7A8 CD151 MARCKSL1
P4HA2 GAA SPINK1 SLC26A2 ACOT7 FAM107B VCL F7 DNAJC3 KLHDC4 ZNF532 SDC1 SLC6A2 SLC9A1 SLC2A5 TGIF1 CD52 APOM PFKFB1 SMO FGFR2 MTHFD1L SPRY4 NTRK3 TSPAN8
AIFM1 FDFT1 FOXO3 NR1H4 PPP3CA CLDN4 PROM1 ACSL3 CYP2C8 FAAH GALNT11 SLC49A4 SRPX2 RAB38 RLF PHF3 DDX60 PLSCR2 LDLRAD4 HACD4 SOX7 SEMA3E DNMBP ACTA2 IL1R1
CDH17 P2RX4 ACY1 PRKD3 SCGB1A1 DDX5 SLC19A2 CRELD2 HES6 IRF6 ELOVL2 EFNB1 PROS1 CYP4A11 ASPM FOLR1 LHCGR PRKCD PIR KLF2 ZFAND2A CGB3 PRC1 SFPQ XRCC6
PFN2 PPAT MRPS6 USP14 GAB1 FRZB MMD OLFM1 NFE2L1 RPN2 IL13 NGLY1 BPNT1 NSG1 FAM110C NDUFA9 NRAP TNNT3 ANKRD22 SLC25A16 CDC37L1 UBE2E2 DBI RXRB HEXB
EDNRA CDC34 LRP8 RIOK3 RARRES1 RPL27A CDKN2D CLDN2 SESN1 CD74 FCGR2B MIR135B SLC35C1 JUND PPARD TYMS CBR3 ACTG1 PSMB6 RIPK2 GNE TM7SF2 PCTP BIN1 FUT8
ENG LGALS8 CRK COL8A1 FCGR2A ATP2B2 GLI1 BEX4 HLA-G ASH1L PNMT CHDH PNRC2 BPGM MIP HUS1 EREG ELK1 TUBB3 GAST RAF1 PDGFB LRAT CCL19 FBP1
ABCC6 E2F3 CYP2F1 ACSS2 AGO2 GPRC5A TWIST1 SPRR1A ARPC1B ST3GAL1 TNNC1 CADM1 CDK2 MAFF TFAM NME1 TIPARP PRKCZ ADCY1 TPD52L2 RASGRP2 WDR3 SIAE SLC25A29 FEM1B
NDUFB4 MYL4 RPL36 ARHGEF12 RBM4 RAB13 ERBIN PHKA2 GBP3 FCER1G CCN3 ACAA1 FZD7 MAP4K4 TPP1 TPM2 SCARB2 SOX18 ERBB4 ATP2B4 POU2F1 NFIC BIRC3 ABCB11 CHRNA4
FADS1 PECAM1 CASP6 PCK2 SLC1A1 SFSWAP C1QTNF7 ELOVL4 ROM1 STAP1 KLHL31 PGLYRP2 MIGA1 CA2 MMP7 HSPA6 NFKBIE CRISPLD2 PLA1A CCNC CSNK2A2 PBX1 H2BC21 TIMELESS PSMC3
IRAK2 TM4SF1 LAPTM5 IFNGR2 HAO2 KCNK7 DENND2B EBPL OLFML1 CNKSR3 NUP98 ARIH2 GNG4 GDPD1 FUT4 PFAS AGFG1 VARS1 UBE2V2 GJB5 STRIP2 MTDH TNFSF13B TBC1D1 PES1
MT1X VEGFC EIF4E SORBS1 STOM NID1 CXADR SERINC3 DDB2 CAV2 MMP8 SHMT2 UBB FBN2 BCAR3 SLC18A2 PTHLH TMPO TPM3 CPT1B ABCC5 DNMT3B HAL ARNT CHI3L1
MRAS H19 KRT7 CYBB PCDH7 ANKRD12 CCL1 MAP3K6 SMARCA4 PEPD LSP1 BMPR2 HCLS1 S100A14 GAB2 ST8SIA1 SPHK2 PRICKLE2 DIXDC1 MEOX1 MOSPD1 NTN4 TRIM54 OAZ2 GNG12
ADAMTS2 GOLGA2 ING3 STRN3 DDX3Y GPCPD1 GDNF ALDH3B2 RAD54L2 RGS3 CYS1 NPAT C1QTNF12 MCF2 GPAT3 ANGPTL1 RAMP2 RNF32 IL2RB EIF4G1 BSG ATP1B3 NME2 H2AC6 SLC25A10
CCDC124 MTSS1 PGRMC1 DPY19L3 WNT16 PLN STAT2 CKS2 TLR2 SIGMAR1 SESN2 SAT1 PTH DLGAP4 SLC66A3 GNS AP2B1 PCDH18 STAMBPL1 CUX2 SLC27A4 CELSR1 CCNI WWC1 NKTR
ECHDC1 TNRC6B PEX3 NPHP4 RERE PHLDB2 ADI1 LAP3 ATF7IP LRP2 SIRPA ENTPD5 PRKACB SERPIND1 LCP1 H3-4 TP53INP1 ADH7 GNRHR TES LAMC1 SLCO1B3 GBE1 PAK1 SORL1
F8 HPRT1 EEF1A1 P4HB IL6ST IDH1 AGTR1 POMC PCSK5 SERPINB5 PHYH HOXA1 DST ERCC5 BAMBI SPON2 SLC39A4 EIF4A1 GNRH1 S100B PMP22 GCNT1 ABLIM3 RTN1 IGSF6
DYNLL2 CD5L MECOM GABRP WNT2B ERC2 LONRF3 RALGPS2 PI4K2B ITGAM CSF3 TPD52L1 TXNL1 SLC4A4 ACOX2 MYLIP RAB31 CHST9 EPB41L4B DNTTIP1 PDCD2L MIR141 ALDH3A1 DPP4 LYZ
PPIF TNFAIP8 ASPH SORT1 SMC2 FMO2 MPO HSD17B1 SLC30A2 CFP ACTN2 SOSTDC1 WWP1 C8A PLLP ADSS1 CLIC5 H2AZ2 TCF21 FZD8 BMP2K SP100 RNF145 UPP2 CPLX1
CEP57 KCNE3 PNKD UBE2K SEC23B DNAJC5 SCARA5 PRKAG2 WASL AMPH MYH14 PPM1G TAPBP BUB1B PIK3CA CTSH CCL17 IGFBP7 CCL22 AK2 EFEMP1 TNFAIP2 CCN5 RPS19 IL1RN
TUBA4A MDK SRD5A1 ADRA1B TGFB2 OPRM1 DRD1 KCNA3 BTG3 MUC4 SEC14L2 APOC1 RPL9 MFHAS1 CYP2C18 LGALS3BP ONECUT1 TST UAP1 TCF19 GALR2 PFDN5 NQO2 PLSCR4 HSD3B7
CCRL2 COBL NTRK1 PPP2R5C TLR9 IDS WIPF1 NEBL FMOD KIF20A BCHE DAPL1 TGS1 CPVL TMEM69 CELF4 CNOT1 LAMP2 SHCBP1 TMPRSS2 ANAPC1 HOXA5 IGSF1 KDM2B RNF128
WDR4 RNASET2 PURA TLCD1 PIK3R2 GPRC5B NKD1 NUMA1 ITIH5 SGO2 FA2H MFSD2A MARS1 TSPAN4 GABBR1 FAT1 CDCA2 GNB1 AOC1 NOLC1 ISG20 CCR7 OPRK1 GSTA5 EPAS1
PAWR SMAD1 CLK1 CD63 ACTG2 POLA1 ALDH7A1 WIPI1 ANLN MYH10 GATA2 ADORA2B TMEM163 IFI35 SLC38A1 FAM20C HSPB7 RPIA ATP6V0C DHX58 FOXD1 IRF2 FAIM CD24 PDGFRL
CSF3R DNAJB5 CLN8 PBX2 MYO1D STK4 FLI1 RPLP1 RNF43 GCDH DNAJC9 TLE1 HDAC1 SLC6A4 TSHB PLA2G2C UBE2J2 AHSP RWDD4 CYP4V2 STARD7 BMP15 PCNX1 CALCOCO2 DRC8
NOC2L RASL12 TOMM40L SLC7A6OS RBM7 WIPF3 PSMB1 CRABP2 GRM5 CYP27B1 UBE2I HHEX PTPRF BTG1 AKR7A3 G0S2 WIF1 NMI UBTF CCAR1 ZMIZ1 CDT1 ZBP1 SMAD5 NEK4
CPE CYP46A1 TIMP4 NCAPG MMP16 HMGA2 TCF7 CCDC80 EFNB2 RETREG1 PTGER2 MTTP EHBP1 PALM2AKAP2 DTX4 SEPTIN11 FMO5 CDC6 CHEK1 GEM ACADVL TMSB10 ASAH1 CSNK2A1 CD69
PSMC5 GNAI1 RAB5A SMTN TLE4 FGFBP1 CLOCK PTPN12 PLD3 DOCK8 BMPER PKIA POLR3K MYBBP1A LRPAP1 REV3L KPNA4 CALML4 ABHD3 FGF18 KHK PALS2 SEC24D SLC3A1 WFS1
CD163 TENT5C SERPINA10 RNF13 ZMYND8 PAPOLA CLDN11 FTL FZD10 BPIFA1 IL33 FGFR4 MECP2 SCYL3 IL7R PLAC9 ILDR2 SLC45A4 FCHO2 WDR43 TBC1D17 NEUROG1 ACAD10 XPO4 DDX54
LGALSL WASF1 EDEM3 ENPP4 ATM TENT2 TAB2 RABEP2 SH3D19 HIPK2 NAP1L1 CGA ZFP36L1 PITPNM2 S100G UGT2B17 LMNA UFC1 SLC49A3 CES4A MSMB PSMD11 CTCF AMIGO2 TOMM40
MATN2 NPAS2 MAN2B1 KLHL21 NDUFB2 AIFM2 TUBB4B PDLIM3 DEPDC1B CISD1 NDUFS3 PTER LTBP4 ARHGAP5 LACTB2 FRMD4B HEY2 SEC62 BCL11A DLGAP5 MAP2K3 TNNI3 EEF2 GPX4 ACE
BEX3 AARS1 PKIB JAK3 ARL4A DDX6 ITPKA CDC27 ANK1 BCAT2 PARP14 PLPP2 MLEC PCYOX1 CHRNE FGD4 MYOG CLEC10A MYO5B ALDH3A2 TXN2 HSPA1L MAPK10 ERP29 HNRNPA2B1
LTB HLA-F ANAPC7 TPPP3 PHF7 GTF3C4 MPV17L ARHGAP28 ALG9 WDR75 AKAP11 LRRFIP2 HS3ST3B1 CFAP263 HYDIN MGARP ZDHHC5 ADAMTS15 GGNBP2 THUMPD1 UROC1 CNOT3 MTFP1 AURKB ATP7A
CDCA8 RPL6 SORD CENPE XPA BCAT1 RASD1 TAP2 CLMN SLC25A33 RFC2 IP6K2 DLX5 EXT1 MAP7 MAPKAPK3 STBD1 PRRX1 CDC14B ARL4C SLIT3 LGALS7 RASSF4 CAP2 TRA2A
H2BC5 PAX3 TENT5A CCN4 GAS2 RAI14 PCCA LAMA4 ABAT IKBKG LIG1 ATF5 RCAN1 ALDOB CASP12 YWHAE KRT10 CYB5R3 AGTR2 CENPA SPC25 VASP KRR1 NUCKS1 CRCP
FANCC FUT2 DOCK1 PPP1R14A COQ4 MORC4 KRT13 TCF15 IRX2 XPO1 CENPV ASGR1 DNAJB11 PCDH8 SARS1 FMN1 FETUB PSD3 HGS TNNI2 AKR1C4 PRICKLE1 KALRN KHDRBS3 UCK2
SMPDL3A CXCL16 MTMR9 CDC42BPA NDP SRPK2 NFASC BTBD3 CTSL IL15 FHL2 ECT2 DECR1 ABCB4 EAF2 PLAC8 MKNK1 LRP5 AVPI1 TRIM24 POLE HIBADH TNFSF12 PAX8 ATXN1
NEXN FGF23 AACS GJA4 PTPRE S1PR3 MYOF TNIK OLR1 DUT SDC2 GTF3C5 AVP HENMT1 DHFR SPRR2E WNT4 FEN1 NEK2 C1QB NDRG2 ELAC2 RASA4 SNCAIP ADAM2
MATN4 KLHL27 SMYD5 TMEM54 GNPAT SH2D3C EIF3D THEM4 CBR4 SLC19A3 SNX13 AP3S2 ABI3BP CPSF2 SENP5 PGAP1 FBXL7 CYB5R2 MIR222 WSCD1 SEMA3F ESRP2 PPP1R16B ABHD15 CWC27
NDUFB11 GOLGA5 CADPS2 COX6C RPS20 COX6A1 SLC47A1 DLL1 COCH CD82 PSMA7 PGM3 DBT FXYD3 FGF8 FNDC3B TAF1D NUDT4 MPEG1 ATP6V1B2 ARF4 PAK2 NUP58 ARPC2 LPIN2
CXCL13 REN CYP4B1 AKAP12 HELLS CD40LG RACGAP1 APOC2 FOXP3 MYL2 ABLIM1 HOPX WDHD1 B4GALT1 CCT7 LBH ADHFE1 HLF ARHGAP18 DLK1 SLC41A2 BST2 DPP7 CSF2 CES2
SLC29A1 ATP5F1A NRF1 LCAT RMDN2 BRD1 GNG3 IRF2BPL UBR1 HOXB2 TUB LNX1 SCN7A DNAAF1 CHMP4B CASQ2 PWP2 RPGRIP1 ACOD1 NEGR1 ANKRD33B CMTM8 VAPA ACSM5 AGPAT1
AMDHD2 DDX52 XPOT RPP25 SDF4 GUCY2C HDHD2 OLIG1 SS18 DEGS2 FIP1L1 PEX7 HMCN1 RAB11FIP3 NDUFC1 PYROXD2 TMEM40 TGDS AKR1B10 LGALS3 CDK6 ANTXR2 TFDP2 SPTLC2 RIGI
SGK2 GALE MID1IP1 DDX21 SLC15A2 PZP NRTN SQOR SLC67A1 RPS10 KCND2 AGER RBP4 IGFBP6 COL2A1 CASP2 MTOR GNMT FBN1 MAD2L1 PDGFC SERPINI1 PLAA CAVIN2 TCN2
PFKFB4 RDH11 GNG11 RABGAP1L NUDT7 RRAS FGL1 LY86 SYNJ2 PPP2R2A PBK KIF11 TTC27 INPP4A JPT2 FRYL CRHBP TPCN1 HKDC1 MAEA CBFA2T3 NPAS4 UBIAD1 SLFN5 RNF38
TBXT SLC44A2 CA14 BLK MICALL1 GNL2 IYD EPM2AIP1 OASL GSE1 EARS2 IRAG1 PACSIN3 BRMS1 METTL6 CMKLR1 TPRA1 NTM CEP350 RREB1 LCOR MICALL2 IFT74 ADAM28 SDK2
KIAA0930 FAM184A SPRR2G PLA2G4A RUNX2 ADCY5 RIF1 NID2 EFHD1 LTA4H NANOG CXCR3 AQP9 DAPK3 DKK3 GRINA NOG CSF2RB ATP5F1E ATP5F1D PDCD5 FZD4 APRT IL10RB MSLN
ARRB1 HMMR TCF3 ATP2A1 TJP2 CCT6A H4C16 PSIP1 SOX4 CD48 CST3 MYB PROC SEPHS2 TYROBP CYP2C9 PYCARD MAOB INS ADAM8 RORC SET PLPP1 NME4 PPP3R1
SEMA3C SPARCL1 GBP1 DES PAQR8 RBFOX2 RAD52 LARP4 MOGAT2 ZCCHC8 SCAND1 TCF25 NOP16 FOXK2 SEC14L4 ITSN2 SLC13A4 TCEA1 LRATD1 IGSF11 KLHL29 CREB3 MAP4K5 RRP12 ABHD14A
SUSD4 SEC61B TUBB1 FN3K EPC2 SIK2 PLEKHG3 RAB43 EID3 ARPC5 AIMP2 PELI2 PI4KB SLC8B1 EPO MAP2 LMNB1 ITGA7 HFE EMP2 ATAD2 FBP2 HSD17B11 HDAC3 CAVIN3
ATP5PO RHEB COTL1 PLAAT3 CACYBP SGO1 IMPA2 BMF RBBP8 HSDL2 MYO5A BBC3 EMP1 EIF4G2 CD4 SEC61A1 LGMN RASGRP1 RPS27 MAPK13 GYS2 CA12 TMT1A DTL MSX1
DDX17 RPS2 BAZ1A PLA2G2A UCP1 EPB41L3 PCSK4 POU4F2 CPXM1 MARS2 CDK20 RPS25 NSD1 PDCD6 LPAR6 NKD2 HES2 RAB2A FMN2 PEX16 VANGL2 PPIL3 DMXL2 MRPL33 ARL8B
LDB2 MYH1 PIP5K1A CDADC1 WDR19 USP32 REEP1 GRWD1 TPST2 NXPH3 RPL22L1 VASH1 OPN3 DOK2 HOTAIR COMMD6 PECR ABCC8 HNRNPK RPA2 ABHD4 DHRS2 NET1 DDIT4L HSPB6
PTH1R HAMP ALDOC ATP7B NOTCH2 PDHB ABL1 CDC25A MAP3K7 PER3 CORO1A CMBL CCL8 PTMS UQCRC1 CARS1 NDUFS1 CLDN5 MASP1 SYT5 CSHL1 TTC14 PCDH17 CDH16 STAB2
RIOX2 ERP27 FSTL3 LONP2 MAP3K3 ANKH MPP1 TPCN2 PCGF5 BET1 RPL34 TRAM2 MYOM1 PEX14 SUZ12 GAK E2F4 NARF ECI2 MSRB2 PRR16 OPCML STK24 GPSM1 SH3BP4
TRPC1 PNLIPRP1 PPP1R1B CALM2 RGS1 CDCA7 ETFB MT-CO2 PFKM QSOX1 ANK3 LASP1 CDA ELAVL1 NR1D1 LDHB WNT1 NOTCH4 CD27 TMEFF1 EMX2 ECE2 PITPNB ZP3 ATP6V0B
ANGPTL6 EPHB4 CLCN7 TGFBR1 BYSL EIF2B3 LORICRIN BLMH THOC2 HIVEP3 BATF3 AGXT PDHA1 ERO1A ALDH5A1 RICTOR MRPL16 SLC22A23 RFC5 CLEC4E DCAF7 KLF1 DKC1 ZC3H13 SEH1L
REC8 ARHGAP45 LIG3 AGR2 PPCS IMPDH1 IL10RA AKAP8L GREM2 PXK OSBPL8 PID1 DOP1B NR1H2 SLC22A12 TLE2 RAB3C SHROOM3 PRRC2A ACTN1 CSAD FLCN KAT2B ETV5 CAD
CCT3 BCL10 HP NUSAP1 MCM3 FAM3D CLUH TLL2 LAGE3 B4GALT3 PEDS1 CALML3 HEMGN HECW1 PLEKHJ1 RNF217 ZNF512B BEND6 TSPAN11 AZIN1 CHRNA5 SLC13A3 APOO IL1RAP INCENP
ARL6IP5 CHAF1A CHAF1B CACNA1C KCNJ8 VDAC1 NPY CHEK2 HLA-DRA CRTAP RIN3 PPA1 KRIT1 PREB FBXO31 SPATS2L HIP1 CHAC2 PDCD4 WDR72 PTBP2 SAR1B CIB2 RHOJ SH3GL3
STEAP2 CDK19 SLCO4C1 SNAP23 RO60 DENND5A SART1 ZBTB43 SPINK5 LRRC8D SRR PTGFRN WDR36 FAM43A CLDN23 ABHD12 PPP2R2D TMEM47 RPL26 MYH2 MYH3 MT3 BRCA1 KYAT1 LXN
ASPA KPNB1 VDAC2 SLC5A5 NR3C2 COX5A H2AZ1 LOXL1 ATP1B1 KMT2A PPP1R10 PTGES PTPRD FAH ZBTB20 BLM MCCC1 DMRT1 ATRNL1 NODAL PDGFD GRIK3 PDE8A SCIN SPN
RNF138 GRPEL2 MCOLN2 VAMP5 MREG CDX2 PTPRU MBD3 PTS TSPAN2 MUSTN1 FMO4 NADK PTCH2 VPS13B AGAP1 RHEBL1 PEG10 BAG5 UCHL3 ELL3 KMT2E SNX9 TRIM14 CMTM7
HACD1 PRPF38B BLCAP NPC2 VHL FLNA CCT2 ATP6V1A LY6E FADD CTSW CRYBA2 SPINK2 SRL VWA8 MCAT NFXL1 CAMK2N2 PDZD11 AMBRA1 PLPPR4 PCLO TELO2 UNK CXCL17
MLANA JADE1 CHSY3 TDO2 ABCG5 RSPO2 UMPS DHCR24 FOXK1 ANXA6 SLC25A25 SMC4 ZFP36L2 ATP8B1 BCAR1 CAMK4 AMBP IVNS1ABP CYB5B SPRY2 ITGAE CPEB1 NACC2 BEX1 SIPA1L2
MPC2 TSPAN12 CBLL1 PCBP4 P2RY14 APBB1 NUS1 ITM2C ITM2A RCOR2 OTUD7B AP3M1 TTLL12 CDON HLA-E AXIN1 EYA4 MASTL ASB13 RCL1 DNER NPHP1 PAK6 LYSMD2 ARID4B
PGP PSME2 KIFAP3 PANK3 SND1 PLK1 OLFML3 FUS AK1 DNAJB6 GRM1 GNAQ SRSF2 ESPL1 GINS2 OGT PPL ANKRD1 FHIT MELK ATP1A2 PDE4DIP ESRRA ATG5 PHACTR2
CPA2 PSMD3 MOXD1 MBD4 BICD1 FYB1 TRAK2 FBXL20 PNPO SKI NIF3L1 CBX1 AHCTF1 KLF3 SLC30A10 SYTL2 PGM2 APCDD1 IL18R1 IFT80 MTA1 COXFA4 CRLS1 EFNA5 TCP11L2
UGT2A3 CERT1 DEPDC1 UIMC1 PILRA LDB3 RNF144B ITGA4 LAMB3 CAPG RBM3 NCOR2 ADK IDH3A CLDN18 SPRR3 ADAMTS8 ADAMTSL1 BAALC NCOA1 INTS12 EIF1B DENND2A CBX8 GCOM1
PKHD1L1 ABHD17B NUP43 USP22 LRRC3B LIN52 MAST1 SENP3 SPICE1 KLF16 PPIL6 FHIP1A ADORA2A LPIN3 SULT1D1P PSMD13 EPRS1 CLPX EZH1 GDE1 SYCP3 NKX2-5 IRF4 ARF3 TLR5
HNF1B ACER2 LAT PRPSAP1 GBX2 WNT10B GLIPR2 CTBP1 ULK1 MPZL2 RUFY3 TRIM25 IPO5 ITPK1 GSTO2 MMP19 DCAF11 NSFL1C CTDSPL STRBP MPP7 LPGAT1 PCDH9 ERMP1 TPST1
TNK2 BACE2 NUAK2 SEPTIN9 QPRT TLE3 PDE9A PCBP1 CARMIL1 GOLM1 ORM2 ARRB2 TBXAS1 COQ8A RBBP4 EEF2K FOXO1 HBB PROCR CKAP2 DEPP1 PRKAA2 PDZK1 PAICS TMEM97
CLDN3 PNPLA6 SNX16 GFI1 CCT8 ADSS2 GAS2L3 ALG2 ANAPC5 FCHSD2 NUDC TNKS2 MYADM INPP4B BRWD1 SMAD9 SMYD3 USPL1 ZFR SGCB MYL6 GNAL SLC43A1 UBA7 LFNG
TOMM70 MIDN TAOK3 HYAL1 EHD2 MOCS1 HEATR1 ZCCHC7 TAOK1 NDUFS2 PEX2 RERG PLEKHA1 CDS2 SPA17 SIVA1 RPS27A SCAMP5 SLC48A1 GTF2B SEMA4D RAD17 CD2AP IGF2R NOX1
XPC WARS1 SNAI2 CSRP1 SMPD3 PAM RPS6KA3 CES3 MAL NUCB2 MTR CYP2A6 FBL SLC17A5 RPL12 ABI1 ADIPOR1 CHCHD6 KLK6 CHSY1 WFDC1 SLC27A3 RHBDF1 ATL2 MLC1
UQCR11 UBR2 GALT LGALS4 NOVA1 DNASE1 CA8 HOMER2 MYCBP P2RY6 RRAGD MLPH TBL1X TIFA PGLYRP1 FRK KCND3 LMBR1L IFT88 HAGH ABLIM2 SLC25A36 GPC4 RBM26 DAAM1
SNAPC4 CLXN ARL10 PCYT1B FGF11 BCAP31 PPP6R3 RBM33 SNTG2 SP5 ARHGAP35 LYPD6B PLEKHA5 MRS2 SYT12 SPRR2D SIDT1 ZNF655 HEATR5A SPIRE2 ASAP2 ZXDC TPK1 IQCB1 SDK1
MARCHF1 MRPL52 SRFBP1 THAP3 TMEM120B CRTC3 ASPHD1 ANKRD13A CYB5D1 CCDC137 DPYD RARG OSMR MLH1 ANGPT1 PTPRC BDKRB1 PRSS23 UBE2T EIF2S1 GGT1 MAP1LC3B ALDH1B1 HAS2 BACE1
S100P SCHIP1 MPC1 SNRPD1 RGS8 DOCK9 GRIA4 SFRP4 HNRNPF SALL1 AQP5 GGPS1 RNF19B RHBDF2 HLA-DMA RBX1 INTS6 CIT PNISR DSG2 LMO4 DEDD TREM2 SMOC1 FLG
MEG3 SMARCA5 MORF4L2 SYVN1 GLI3 FH NDUFV1 HTATIP2 COL5A1 SLC8A1 PLK3 MVP ZMAT3 MBP CYP2D6 ALPP EEPD1 AQP11 CD58 CBX4 TROAP STK10 RGS17 HLTF PTPRZ1
ATP5PF NDUFA13 PIP4K2A TYK2 REV1 FGF13 HMGB1 SESN3 BSPRY KCNJ1 CD200 ADAMTS4 MUTYH DNAJC2 SNRPB CSDE1 CDK9 SSBP1 PDE1A SASH1 MOCOS SMC3 AIMP1 AP1G1 SPRY1
ITGA2 TMTC2 THNSL2 PLCG2 PNP AP1S2 MXD3 CREB5 SLC22A4 TACC3 EML4 CNN2 SEMA6A PTMA MLLT3 SYNCRIP PAH TPX2 TRIP13 MTX1 ENTPD8 PTPRCAP SNRPB2 RAX SPINK4
TRIM31 FAM241A ANKRD50 SLC4A3 PSMG2 SIGIRR DHDDS CCDC59 DOHH PISD WDFY3 NCKAP5 FRRS1 FBXW9 TSPOAP1 SLC26A6 CPED1 NAGPA MAD2L1BP SHROOM1 RTTN FAXDC2 RELN AHNAK GNAS
PDK3 SLC17A6 RASA3 TRAIP FERMT2 CHST15 CHRNA1 MRAP ZFPM1 PCP4 BCL6B DPT SCLY CTNND2 GRIK2 INPP5A GRM2 PIPOX NPTX1 JDP2 PDIA5 CELF1 SUCLA2 SRI FRMD6

Gene list: Fetal Death
Link: http://ctdbase.org/detail.go?type=disease&acc=MESH:D005313
